GO term: alanine-tRNA ligase activity
Species: Drosophila melanogaster
Database: Gene Ontology annotations
Description: Catalysis of the reaction: ATP + L-alanine + tRNA(Ala) = AMP + diphosphate + L-alanyl-tRNA(Ala).
Identifier: GO:0004813
Synonyms: alanyl-tRNA synthetase activity
Parent terms: is a aminoacyl-tRNA ligase activity
Aspect: molecular function
Evidence codes: IBA biological aspect of ancestor; IEA electronic annotation; ISS sequence or structural similarity; TAS traceable author statement

Genes annotated directly (3):
- AlaRS (Alanyl-tRNA synthetase): enables, TAS PMID:26761199; IEA; ISS; IBA
- AlaRS-m (Alanyl-tRNA synthetase, mitochondrial): enables, TAS PMID:26761199; IEA; IBA
- CG10802 (uncharacterized protein): enables, IEA
